Ectromelia virus ERPV EEV complement control protein
Homo sapiens, Enrichr library Virus-Host PPI P-HIPSTer 2020

Set type: human proteins that interact, or are predicted to interact, with a virus or viral protein
Resource: http://phipster.org/

Genes (56):
- YWHAE (tyrosine 3-monooxygenase/tryptophan 5-monooxygenase activation protein epsilon)
- PFAS (phosphoribosylformylglycinamidine synthase)
- YWHAG (tyrosine 3-monooxygenase/tryptophan 5-monooxygenase activation protein gamma)
- CSMD2 (CUB and Sushi multiple domains 2)
- SFN (stratifin)
- EVL (Enah/Vasp-like)
- SELL (selectin L)
- DAAM1 (dishevelled associated activator of morphogenesis 1)
- CFHR4 (complement factor H related 4)
- B2M (beta-2-microglobulin)
- CSMD1 (CUB and Sushi multiple domains 1)
- FBLN7 (fibulin 7)
- YWHAQ (tyrosine 3-monooxygenase/tryptophan 5-monooxygenase activation protein theta)
- ENAH (ENAH actin regulator)
- SEZ6L (seizure related 6 homolog like)
- MSN (moesin)
- CD46 (CD46 molecule)
- FASLG (Fas ligand)
- APOH (apolipoprotein H)
- EGFR (epidermal growth factor receptor)
- TPO (thyroid peroxidase)
- SVEP1 (sushi, von Willebrand factor type A, EGF and pentraxin domain containing 1)
- BAG3 (BAG cochaperone 3)
- EZR (ezrin)
- RBL1 (RB transcriptional corepressor like 1)
- STAT1 (signal transducer and activator of transcription 1)
- MEX3C (mex-3 RNA binding family member C)
- CFHR2 (complement factor H related 2)
- UBD (ubiquitin like modifier D)
- LILRB2 (leukocyte immunoglobulin like receptor B2)
- RBL2 (RB transcriptional corepressor like 2)
- UBC (ubiquitin C)
- STAT3 (signal transducer and activator of transcription 3)
- VARS1 (valyl-tRNA synthetase 1)
- SRC (SRC proto-oncogene, non-receptor tyrosine kinase)
- CD55 (CD55 molecule (Cromer blood group))
- C4BPA (complement component 4 binding protein alpha)
- YWHAB (tyrosine 3-monooxygenase/tryptophan 5-monooxygenase activation protein beta)
- CFHR5 (complement factor H related 5)
- CD8A (CD8 subunit alpha)
- ARHGEF4 (Rho guanine nucleotide exchange factor 4)
- DIAPH1 (diaphanous related formin 1)
- SUSD4 (sushi domain containing 4)
- RB1 (RB transcriptional corepressor 1)
- SEZ6 (seizure related 6 homolog)
- RAD23B (RAD23 nucleotide excision repair protein B)
- YWHAZ (tyrosine 3-monooxygenase/tryptophan 5-monooxygenase activation protein zeta)
- GRB2 (growth factor receptor bound protein 2)
- FMNL1 (formin like 1)
- SRPK2 (SRSF protein kinase 2)
- PDE4D (phosphodiesterase 4D)
- YWHAH (tyrosine 3-monooxygenase/tryptophan 5-monooxygenase activation protein eta)
- C2 (complement C2)
- VCAN (versican)
- WASF1 (WASP family member 1)
- F13B (coagulation factor XIII B chain)
